Curated Gene Ontology annotations of one organism
Evidence codes: ISS sequence or structural similarity; ND no data

4 iron, 4 sulfur cluster binding (molecular function, GO:0051539)
- ftrB (Ferredoxin-thioredoxin reductase, catalytic chain): enables, ISS

5'-3' DNA helicase activity (molecular function, GO:0043139)
- dnaB (Probable replicative DNA helicase): enables, ISS

ATP hydrolysis activity (molecular function, GO:0016887)
- dnaB: enables, ISS

electron transfer activity (molecular function, GO:0009055)
- ftrB: enables, ISS

thioredoxin-dependent peroxiredoxin activity (molecular function, GO:0140824)
- ycf42 (Putative peroxiredoxin ycf42): enables, ISS

cellular_component (cellular component, GO:0005575)
- atps (Sulfate adenylyltransferase): is active in, ND

Organism: Pyropia yezoensis
